# mitochondrial complex IV deficiency nuclear type 20

Organism: Xenopus tropicalis
Source: Alliance of Genome Resources disease annotations
Evidence codes: IEA electronic annotation

A COX deficiency, benign infantile mitochondrial myopathy that has material basis in homozygous mutation in the COX5A gene on chromosome 15q24.2.

Associated genes (1):
- cox5a (cytochrome c oxidase subunit Va): implicated via orthology, IEA based on COX5A (Hsa)

Identifier: DOID:0070505
Synonyms: COX5A-RELATED CONDITION; MC4DN20
Parent terms: is a autosomal recessive disease; is a COX deficiency, benign infantile mitochondrial myopathy
